GO term: U2 snRNA binding
Species: Sus scrofa
Database: Gene Ontology annotations
Description: Binding to a U2 small nuclear RNA (U2 snRNA).
Identifier: GO:0030620
Parent terms: is a snRNA binding
Aspect: molecular function
Evidence codes: IBA biological aspect of ancestor; IEA electronic annotation; ISS sequence or structural similarity

Genes annotated directly (3):
- ISG20 (interferon stimulated exonuclease gene 20): enables, IEA; ISS
- RO60 (Ro60, Y RNA binding protein): enables, IEA
- SNRPA1 (small nuclear ribonucleoprotein polypeptide A'): enables, IEA; IBA

Genes annotated directly: enables, IBA (4):
CEP97, COIL, LSM2, SF3B3
